Organism: Homo sapiens
Source: miEAA, NPInter mature

microRNAs (17):
hsa-miR-106b-3p, hsa-miR-1207-3p, hsa-miR-1224-3p, hsa-miR-1293, hsa-miR-151a-3p, hsa-miR-1825, hsa-miR-199a-3p, hsa-miR-199b-3p, hsa-miR-22-3p, hsa-miR-28-3p, hsa-miR-30c-1-3p, hsa-miR-30c-2-3p, hsa-miR-3139, hsa-miR-328-3p, hsa-miR-4302, hsa-miR-450b-3p, hsa-miR-708-3p

microRNA set: GON4L
